# AMLODIPINE

Organism: Homo sapiens
Source: Probes & Drugs

Targets (50):
- ABCB1 (ATP binding cassette subfamily B member 1): cellular pActivity 4.66
- OPRM1 (opioid receptor mu 1): biochemical pActivity 4.92
- KCNH2 (potassium voltage-gated channel subfamily H member 2): biochemical pActivity 4.72
- OPRK1 (opioid receptor kappa 1): biochemical pActivity 5.94
- SCN5A (sodium voltage-gated channel alpha subunit 5): cellular pActivity 4.58
- HTR2B (5-hydroxytryptamine receptor 2B): biochemical pActivity 5.36; cellular pActivity 4.92
- P2RX4 (purinergic receptor P2X 4): allosteric modulator
- SLC6A3 (solute carrier family 6 member 3): biochemical pActivity 5.5; cellular pActivity 5.31
- FFP: biochemical pActivity 4.4
- SLC6A2 (solute carrier family 6 member 2): biochemical pActivity 5.02
- HTR3A (5-hydroxytryptamine receptor 3A): biochemical pActivity 5.64
- DRD3 (dopamine receptor D3): biochemical pActivity 5.5
- ADRA1B (adrenoceptor alpha 1B): biochemical pActivity 5.1
- MC3R (melanocortin 3 receptor): biochemical pActivity 4.78
- TBXA2R (thromboxane A2 receptor): cellular pActivity 5.24
- CACNA1S (calcium voltage-gated channel subunit alpha1 S): blocker; drug target
- CACNA1F (calcium voltage-gated channel subunit alpha1 F): blocker; drug target
- NR1I2 (nuclear receptor subfamily 1 group I member 2): biochemical pActivity 4.55; cellular pActivity 4.5
- RORC (RAR related orphan receptor C): biochemical pActivity 4.68
- CACNA1B (calcium voltage-gated channel subunit alpha1 B): inhibitor
- ADRA2C (adrenoceptor alpha 2C): biochemical pActivity 5.0; cellular pActivity 6.16
- SMPD1 (sphingomyelin phosphodiesterase 1): inhibitor
- MC4R (melanocortin 4 receptor): biochemical pActivity 4.81
- CYP3A4 (cytochrome P450 family 3 subfamily A member 4): biochemical pActivity 5.0
- ADRA1A (adrenoceptor alpha 1A): biochemical pActivity 5.44; cellular pActivity 4.99
- ADORA3 (adenosine A3 receptor): biochemical pActivity 4.71
- CA1 (carbonic anhydrase 1): inhibitor
- CACNA2D2 (calcium voltage-gated channel auxiliary subunit alpha2delta 2): inhibitor
- KCNK2 (potassium two pore domain channel subfamily K member 2): biochemical pActivity 6.4; cellular pActivity 6.1
- CACNA1C (calcium voltage-gated channel subunit alpha1 C): inhibitor; biochemical pActivity 7.83; cellular pActivity 5.39
- CHRM1 (cholinergic receptor muscarinic 1): cellular pActivity 5.07
- ADRA1D (adrenoceptor alpha 1D): biochemical pActivity 5.27
- CACNB1 (calcium voltage-gated channel auxiliary subunit beta 1): inhibitor
- CACNA1I (calcium voltage-gated channel subunit alpha1 I): inhibitor
- DRD1 (dopamine receptor D1): biochemical pActivity 4.78
- ADRB2 (adrenoceptor beta 2): biochemical pActivity 5.75
- HTR2C (5-hydroxytryptamine receptor 2C): biochemical pActivity 4.82
- DRD2 (dopamine receptor D2): biochemical pActivity 5.54
- CACNA2D1 (calcium voltage-gated channel auxiliary subunit alpha2delta 1): blocker
- GABRA1 (gamma-aminobutyric acid type A receptor subunit alpha1): biochemical pActivity 4.92
- CACNA1D (calcium voltage-gated channel subunit alpha1 D): inhibitor; biochemical pActivity 7.2
- HTR2A (5-hydroxytryptamine receptor 2A): cellular pActivity 4.89
- ADRB3 (adrenoceptor beta 3): biochemical pActivity 4.54
- ADRA2A (adrenoceptor alpha 2A): biochemical pActivity 5.66; cellular pActivity 6.44
- CACNA2D3 (calcium voltage-gated channel auxiliary subunit alpha2delta 3): inhibitor
- HTR1A (5-hydroxytryptamine receptor 1A): biochemical pActivity 4.62; cellular pActivity 4.8
- OPRD1 (opioid receptor delta 1): biochemical pActivity 5.29
- HTR6 (5-hydroxytryptamine receptor 6): biochemical pActivity 5.69; cellular pActivity 5.7
- ABCB11 (ATP binding cassette subfamily B member 11): biochemical pActivity 4.8
- HRH2 (histamine receptor H2): biochemical pActivity 5.01
